# rno-miR-124

Organism: Rattus norvegicus
Source: miRecords validated targets

Validated targets (4):
- Klf15 (KLF transcription factor 15): PMID 18258830
- Neurod1 (neuronal differentiation 1): PMID 18258830
- Nr3c1 (nuclear receptor subfamily 3, group C, member 1): PMID 19131573
- Vsnl1 (visinin-like 1): PMID 18258830
